Organism: Homo sapiens
Source: DisGeNET, all sources
Class: Disease or Syndrome

Score 0.1 to 0.3 (18):
BAD, BAK1, BAX, CASP3, EPAS1, EIF3E, MDM2, SIRT2, BBC3, AGXT, ABCC6, JAK2, LMNA, MPL, ZMPSTE24, TET2, XYLT1, XYLT2

Score below 0.1, mostly text-mined (42):
VEGFA, CRP, IL6, TNF, PADI4, DHX40, ACR, ADRB2, ALDH7A1, COL2A1, COX8A, VCAN, ACE, ENG, ESR1, F5, F8, FGF2, FGF13, GABPA, HIF1A, HLA-A, HLA-DRB1, HMGB1, KLRB1,
LPA, MTHFR, NFE2L2, NHS, FURIN, SERPINE1, TIMP2, BCAR1, NLRP1, UGT1A1, AGXT2, ANGPTL6, RBM45, SLCO6A1, CACNA1G-AS1, GSTK1, C20orf181

Disease: Intermittent Claudication
UMLS: C0021775
